miR-873-5p.2
Homo sapiens, TargetScan Human 7.2

Method: predicted from conserved seed matches in 3' UTRs; 8mer sites are usually the strongest, then 7mer-m8 and 7mer-A1

Predicted targets whose best site is 7mer-a1 (71):
- AHCYL2 (adenosylhomocysteinase like 2)
- AHSA2P (activator of HSP90 ATPase homolog 2, pseudogene)
- AIRE (autoimmune regulator)
- ATG9B (autophagy related 9B)
- AZIN1 (antizyme inhibitor 1)
- CADM1 (cell adhesion molecule 1)
- CCDC171 (coiled-coil domain containing 171)
- CCDC180 (coiled-coil domain containing 180)
- CCDC74A (coiled-coil domain containing 74A)
- CD47 (CD47 molecule)
- CENPP (centromere protein P)
- CENPS-CORT (CENPS-CORT readthrough)
- CHIC1 (cysteine rich hydrophobic domain 1)
- CIC (capicua transcriptional repressor)
- CLPS (colipase)
- CNTD1 (cyclin N-terminal domain containing 1)
- CPLX1 (complexin 1)
- CRISPLD1 (cysteine rich secretory protein LCCL domain containing 1)
- CSMD2 (CUB and Sushi multiple domains 2)
- CYRIB (CYFIP related Rac1 interactor B)
- DGKI (diacylglycerol kinase iota)
- DNAH10OS (dynein axonemal heavy chain 10 opposite strand)
- DSE (dermatan sulfate epimerase)
- ENSG00000256500
- EPB41L1 (erythrocyte membrane protein band 4.1 like 1)
- EZH1 (enhancer of zeste 1 polycomb repressive complex 2 subunit)
- FTCD (formimidoyltransferase cyclodeaminase)
- GLI3 (GLI family zinc finger 3)
- GON4L (gon-4 like)
- GPR137C (G protein-coupled receptor 137C)
- HAUS5 (HAUS augmin like complex subunit 5)
- HMG20B (high mobility group 20B)
- HNRNPK (heterogeneous nuclear ribonucleoprotein K)
- INO80 (INO80 complex ATPase subunit)
- ITPRIP (inositol 1,4,5-trisphosphate receptor interacting protein)
- KDM6B (lysine demethylase 6B)
- KLHL3 (kelch like family member 3)
- MBD1 (methyl-CpG binding domain protein 1)
- MIGA2 (mitoguardin 2)
- MOG (myelin oligodendrocyte glycoprotein)
- MRM2 (mitochondrial rRNA methyltransferase 2)
- MRS2 (magnesium transporter MRS2)
- MSL2 (MSL complex subunit 2)
- MT1A (metallothionein 1A)
- MTHFD1L (methylenetetrahydrofolate dehydrogenase (NADP+ dependent) 1 like)
- MXI1 (MAX interactor 1, dimerization protein)
- NAB2 (NGFI-A binding protein 2)
- NBR1 (NBR1 autophagy cargo receptor)
- NCKAP1L (NCK associated protein 1 like)
- NDUFS7 (NADH:ubiquinone oxidoreductase core subunit S7)
- NLRP1 (NLR family pyrin domain containing 1)
- OLFML2A (olfactomedin like 2A)
- PELI3 (pellino E3 ubiquitin protein ligase family member 3)
- PISD (phosphatidylserine decarboxylase)
- PRELP (proline and arginine rich end leucine rich repeat protein)
- PRR14L (proline rich 14 like)
- RASSF4 (Ras association domain family member 4)
- REPS2 (RALBP1 associated Eps domain containing 2)
- RIMS3 (regulating synaptic membrane exocytosis 3)
- RNF207 (ring finger protein 207)
- SERAC1 (serine active site containing 1)
- SH2D4B (SH2 domain containing 4B)
- SLC16A3 (solute carrier family 16 member 3)
- SLC24A4 (solute carrier family 24 member 4)
- SLC39A13 (solute carrier family 39 member 13)
- SMUG1 (single-strand-selective monofunctional uracil-DNA glycosylase 1)
- SRRD (SRR1 domain containing)
- TMEM259 (transmembrane protein 259)
- WNT2B (Wnt family member 2B)
- ZDHHC18 (zDHHC palmitoyltransferase 18)
- ZNF507 (zinc finger protein 507)

Predicted targets whose best site is 7mer-m8 (252):
SETD1A, EXO5, FGB, LARP4B, SRSF1, EFTUD2, ARL4C, NSUN4, PLPP4, RERG, SLC6A6, DDX19B, LINC02898, AL590822.1, DRGX, TMEM150A, TMEM91, ST8SIA2, TNFRSF1B, SYT7, PACS1, PEG3, TIAF1, MYADM, LPGAT1,
EPHA7, SLC33A1, IGF2R, IST1, PRKAR2A, TBC1D2B, SSTR1, VAT1, BMP8B, UROS, SARM1, TERT, PTAFR, BORCS5, EED, HSPA4L, CAMLG, ITGB3, PSMC3IP, FASTK, USP15, PAFAH1B2, SUSD6, SNX1, LRRC75A,
PPP1R9A, HOOK3, CELF1, TNIK, ERMP1, CNIH4, XIAP, THRA, PRICKLE2, RNF217, CCDC149, SAP30L, TBC1D20, SH3D19, CYP2W1, HEG1, CLMP, ETV5, YWHAE, CGNL1, TBC1D15, CHST11, GATAD2B, LTB4R, MEF2C,
MAPK1, STK16, ARID2, CELF6, DNAJC15, PHKB, MEGF9, CHCHD5, NPLOC4, SLC7A1, KAT7, HLF, NPAS1, ZFHX3, ANKFY1, KCNK17, TMCC3, MAX, CFL1, CREBRF, AAK1, NFATC2, DYNLL2, RPUSD1, KANSL1,
ADGRL1, SYN1, ERI1, SFPQ, PIGU, CEBPA, CTDSPL2, CYP2B6, LIPT2, TRIOBP, CPNE2, RAB3B, GPC4, PTAR1, CDK16, MYO19, TNRC6B, OSBPL10, BICRA, CCDC9B, LACC1, CENPA, PRKD2, SNX12, SRRM4,
UBXN4, SFMBT1, GPR55, SACK1D, PITPNM3, NUFIP2, BCL9L, DOK4, NIBAN1, KDM2A, ZBTB47, CAND1, DBNDD1, MYEF2, C8orf82, XAF1, TAF7L, CKAP2L, CCDC80, ITGA10, LUZP1, CYP26B1, NOS1AP, RAD54L2, SPATA31H1,
ASL, ZBTB40, ZNF609, UBE2W, NFIX, SLC25A26, PSD3, PAPPA, HDGF, KCNA1, AKR7A2, SSBP2, DNAJB1, MTDH, ZMYND10, CCDC120, ITK, ZNF436-AS1, SLC8A3, GPR180, TGFB1, NHSL1, METTL8, ALAD, DENND6B,
FGF1, NRXN3, SRGAP1, SIX1, HAPSTR1, POLR3C, CBLN3, CEP41, MIF4GD, DDI2, MARK4, TRAF6, BHLHA15, ANK3, TENM1, PEG10, NAA50, CDAN1, DGKG, LMAN2, MYO18A, SEMA4F, TCF19, NDOR1, TRIM13,
AP5S1, OPHN1, SLC25A39, TANC2, ZBTB41, STAT1, VAMP2, RTN3, HTT, ZBTB34, CDYL2, DUSP16, PCDH17, AVL9, SLC20A1, PPP1R3D, RIMS4, RNF43, ARHGAP31, NIPA1, ORAI3, SYT3, NKIRAS2, SRRM3, MDGA1,
TMEM184B, PCSK5, SMARCD1, WT1, RYBP, SUPT6H, ZC3H12C, LURAP1, MATR3, RNF150, DYRK1A, LRRC14, SLC9A6, ESYT1, PAK4, GDNF, CNTN4, PIK3CB, CADM3, PDS5A, SLC9A7, PHF19, DGCR2, PSD4, ENSG00000259171,
KPNA3, RGP1

Predicted targets whose best site is 8mer (195):
AADACL3, ABCB9, ABHD14B, ADCY6, ADGRG1, ADNP2, AK4, AKAP1, ANKRD34A, ANXA11, APPBP2, ARFGEF1, ARMCX3, ASPH, ATG7, ATP1B2, ATXN1, BCL7A, BECN1, BEND4, BLTP1, BRSK2, C1orf226, C8orf88, CAMK1D,
CCR7, CDIN1, CDK8, CELSR2, CELSR3, CEMIP, CHRM3, CHSY1, CHTF8, COBLL1, COL4A4, CPLX3, CRACD, CREBZF, CTBP2, CTTNBP2NL, DDHD2, DDR2, DGKH, DIRAS1, DIRAS2, DIRAS3, DLG3, DSTYK, ELMOD1,
ESS2, FAM53C, FBXO11, FBXO42, FBXW11, FGF17, FHL1, FLOT2, FOXM1, FTO, GALNTL6, GATA4, GDPD5, GID4, GLOD5, GMFB, GPRIN3, GRAPL, GRIK1-AS2, GRIN2A, GRIN2B, H2AJ, HDAC5, HECW1, HIF1AN,
HMOX1, ICAM1, IRS1, JAM2, KCNB1, KDM3B, KIAA1549, KIAA1671, KIF24, KLHL29, LAMC1, LETMD1, LHX4, LIFR, LIN28A, LRRC4, MAP1B, MFF, MFHAS1, MTF2, NAALADL1, NDFIP1, NFAT5, NKD1, NLK,
NOVA1, NPAS3, NPEPPS, NRIP1, NT5DC3, NUDT8, NXF1, OGT, OTUD7A, PARP6, PARVA, PBX1, PCDH1, PCGF5, PER2, PEX19, PGM2L1, PHEX, PHYHIP, PLA2G2E, POU2F1, PRKG1, PSMD9, PTGES3L, PTPN11,
RAB11FIP1, RAB1B, RAD51D, RAD9B, RALGPS2, RANBP2, RAPGEF1, RBM3, RCOR1, RILPL1, RORA, RORB, RRAGC, RRAGD, SCRN1, SERTAD2, SH3KBP1, SLC19A2, SLC24A2, SLC48A1, SLC4A4, SLC8A1, SMIM12, SMPD4, SNTG2,
SNX33, SORD, SPATC1, SPOCK1, SPRY3, SSH1, ST3GAL2, STAT5B, STEAP3, STK40, SUV39H2, SYNCRIP, SYNPO, TAB3, TCEA1, TDRKH, TEAD1, TFR2, TIMELESS, TMBIM4, TMT1A, TNFRSF13C, TOR2A, TRAF3, TRIM44,
TRPA1, TSGA13, TSHZ1, TSHZ2, TSPAN9, TUBB6, TYRO3, UBE2G1, UBN2, UQCC2, VAPA, VPS28, VPS45, WDR26, WNK2, WNT8B, WSCD2, YIPF5, ZIC5, ZNF333
